Transcription factor: KLF5 (KLF transcription factor 5)
Species: Homo sapiens
Database: DoRothEA
Confidence scale: A (highest, curated) to E (lowest, predicted from motifs or co-expression)

Confidence C, positive mode of regulation (82):
- PRKCZ (protein kinase C zeta)
- TCF3 (transcription factor 3)
- CANT1 (calcium activated nucleotidase 1)
- CLDN4 (claudin 4)
- RALGDS (ral guanine nucleotide dissociation stimulator)
- LLGL2 (LLGL scribble cell polarity complex component 2)
- ALDH3A2 (aldehyde dehydrogenase 3 family member A2)
- CRYBG2 (crystallin beta-gamma domain containing 2)
- MYO1C (myosin IC)
- RAB11A (RAB11A, member RAS oncogene family)
- SH2D3A (SH2 domain containing 3A)
- RAB11FIP1 (RAB11 family interacting protein 1)
- DIAPH1 (diaphanous related formin 1)
- AHNAK2 (AHNAK nucleoprotein 2)
- CIRBP (cold inducible RNA binding protein)
- FA2H (fatty acid 2-hydroxylase)
- ZBTB7C (zinc finger and BTB domain containing 7C)
- GPR137 (G protein-coupled receptor 137)
- AGRN (agrin)
- EPHA2 (EPH receptor A2)
- B3GNT3 (UDP-GlcNAc:betaGal beta-1,3-N-acetylglucosaminyltransferase 3)
- LSR (lipolysis stimulated lipoprotein receptor)
- BIRC5 (baculoviral IAP repeat containing 5)
- GPX4 (glutathione peroxidase 4)
- KCNN4 (potassium calcium-activated channel subfamily N member 4)
- S100A16 (S100 calcium binding protein A16)
- MYO5B (myosin VB)
- LNX2 (ligand of numb-protein X 2)
- FOXQ1 (forkhead box Q1)
- BAIAP2L1 (BAR/IMD domain containing adaptor protein 2 like 1)
- RBM47 (RNA binding motif protein 47)
- ESRP2 (epithelial splicing regulatory protein 2)
- PTK6 (protein tyrosine kinase 6)
- AMN (amnion associated transmembrane protein)
- ECE1 (endothelin converting enzyme 1)
- MYH14 (myosin heavy chain 14)
- MISP (mitotic spindle positioning)
- DVL1 (dishevelled segment polarity protein 1)
- NHSL3 (NHS like 3)
- DGKQ (diacylglycerol kinase theta)
- KRT8 (keratin 8)
- MKNK2 (MAPK interacting serine/threonine kinase 2)
- SREBF1 (sterol regulatory element binding transcription factor 1)
- ACTN1 (actinin alpha 1)
- NOTCH1 (notch receptor 1)
- LTBP3 (latent transforming growth factor beta binding protein 3)
- COL4A2 (collagen type IV alpha 2 chain)
- STX1A (syntaxin 1A)
- FASN (fatty acid synthase)
- ERBB2 (erb-b2 receptor tyrosine kinase 2)
- ANXA2 (annexin A2)
- WWC1 (WW and C2 domain containing 1)
- PLEC (plectin)
- TECR (trans-2,3-enoyl-CoA reductase)
- COQ8B (coenzyme Q8B)
- SDC1 (syndecan 1)
- ELF3 (E74 like ETS transcription factor 3)
- SLC2A1 (solute carrier family 2 member 1)
- PPL (periplakin)
- MIDN (midnolin)
- TRIM29 (tripartite motif containing 29)
- SCNN1A (sodium channel epithelial 1 subunit alpha)
- LGALS3 (galectin 3)
- YWHAZ (tyrosine 3-monooxygenase/tryptophan 5-monooxygenase activation protein zeta)
- PPP1R13L (protein phosphatase 1 regulatory subunit 13 like)
- NFE2L2 (NFE2 like bZIP transcription factor 2)
- GPRC5A (G protein-coupled receptor class C group 5 member A)
- LAMB3 (laminin subunit beta 3)
- ADAP1 (ArfGAP with dual PH domains 1)
- SLC48A1 (solute carrier family 48 member 1)
- MIB2 (MIB E3 ubiquitin protein ligase 2)
- JUP (junction plakoglobin)
- MCRIP2 (MAPK regulated corepressor interacting protein 2)
- TJP3 (tight junction protein 3)
- FGFBP1 (fibroblast growth factor binding protein 1)
- NOL4L (nucleolar protein 4 like)
- SPIRE2 (spire type actin nucleation factor 2)
- LTBP4 (latent transforming growth factor beta binding protein 4)
- RXRA (retinoid X receptor alpha)
- PTCH1 (patched 1)
- CD9 (CD9 molecule)
- ZNF217 (zinc finger protein 217)
